Organism: Homo sapiens
Source: GenCC gene-disease validity submissions

Genes (1):
- KLHL9 (kelch like family member 9): supportive (autosomal dominant, Orphanet) PMID:20554658

Disease: KLHL9-related early-onset distal myopathy
Identifier: MONDO:0018370
